Gene set: FGFR2 human kinase ARCHS4 coexpression
Species: Homo sapiens
Database: Enrichr library ARCHS4 Kinases Coexp
Set type: genes whose expression correlates most with the named gene across public RNA-seq samples
Resource: http://amp.pharm.mssm.edu/archs4

Genes (299):
PHC1, ZIC2, TRIM2, UGT8, BCAS1, INPP5F, GRM8, ADAMTS20, NUCKS1, DAAM2, MDK, DTNA, KCNJ9, HACD3, MOG, CDK18, OPALIN, SEPTIN8, CYP2S1, PMCH, PSIP1, TMEM144, STON1, HES3, MSX2,
RCOR2, NXN, MTURN, DPPA4, TYRO3, LMX1A, TMSB4XP4, RASL11B, CNP, SLCO1A2, TENM4, CGNL1, CACNG7, PLEKHH1, NASP, TEX15, SEZ6L2, SMO, SHROOM3, FA2H, MSX1, DYNC1LI2, HIP1, PAQR6, AQP1,
MEST, SEPTIN4, SALL4, TRPM3, LRRN1, EFHD1, FGFR3, FGF1, MAGI1, SOX21, VANGL2, TTYH2, SLC22A17, PODXL, ALDH7A1, ZNF532, TENT5B, SMIM10L2A, PIK3C2A, ADGRL2, KNOP1, NBPF9, WWC2, ADGRV1, GNAO1,
PTPN13, TRIL, PRR18, ANKRD24, PITX2, MYH10, DBNDD2, TPBG, GJA1, DDR1, HAPLN2, SFRP2, OTX2, PLXNB1, DST, RHOU, HNRNPA1, RAB11FIP4, PAWR, ERMN, KCNJ10, SEPHS1, ITSN1, CADM4, LRP4,
COL4A6, SLC16A1, PSD3, CACHD1, ZNF423, COL26A1, LRP2, WASF3, HSPA2, CASK, HNRNPA1P45, NDRG2, RBPMS2, MPDZ, TLE1, MAP7, PTGDS, RPS27, USP44, KIF1B, CKB, SOX2, PKDCC, APELA, PDZD4,
MEGF10, COL4A5, SPOCK3, NECTIN3, FAIM2, CNTN3, GPR37, LARGE1, PKP4, FBXO2, SLC16A9, PLEKHB1, CA11, MOBP, FAM131B, NRBP2, TMEM178A, MBP, CRYAB, CBLN1, AIF1L, ZIC5, CGN, EXOC6B, SDK2,
TCF7L2, HIPK2, TRIM71, OSBPL1A, LRRC52, RP11-618P17.4, KIF1A, MCF2L, OBSL1, NBEAL1, MMP24, ST6GALNAC3, ANOS1, COLEC12, LRP6, AGAP1, C13orf42, ADGRL3, RAPGEF5, NEO1, QSER1, PLP1, GLTP, EPHA7, TMEM235,
VRTN, FBN3, SRCIN1, ABCA8, LGI3, TUBB4A, SFRP1, IGF2BP3, EPHA1, PLEKHA5, OLFM3, LRATD2, WDFY3, CLDN6, BRSK1, PCDH1, FRAS1, TMEM132D, FMNL2, PRDM14, MTA3, PTPRD, KNDC1, YAP1, ABI2,
NYNRIN, CARNS1, TTLL7, MID1, STOX2, CTBP2, DKK2, APLP1, TDRP, OLFM2, AASS, RSPO2, RPL41, APCDD1, LGI1, ARHGEF4, TCF7L1, ZNRF3, TRIM24, ADGRA3, IGF2BP1, CLDN19, TMEM151A, TMEM132C, SINHCAF,
KAZN, RP11-196G11.1, SCD5, FAM171A1, ZNF704, GALNT17, ZSCAN10, WLS, DOCK1, DIPK2A, ADAMTS19, PHLPP1, CNTNAP4, HES1, MAG, GULP1, PAIP2B, TPPP, LLGL1, WNT2B, QKI, CECR2, SALL2, TMEM278, B3GAT1,
EFNB2, GLDN, IGDCC3, LIN28A, GABBR1, SYT11, FGFR1, LGR4, PRTG, TJP1, NLGN4X, SECISBP2L, ACVR2B, ZFP42, KCNQ2, RP5-1187M17.10, GDF7, EFS, PEX5L, AMTN, HMGA2, CNDP1, MYRF, FZD7, DNMT3B,
TEAD2, WNT3A, FREM2, GLDC, NECTIN1, SALL1, GPRC5B, MAPK8IP1, RIMS4, RPL31, RP5-874C20.8, SEMA6A, POU5F1, AK6P1, ATP1B2, ABCA2, CTNND2, ZNF462, SLAIN1, PTK2, SLC7A3, FAT3, SLC13A4, ADGRL1
